# positive regulation of ubiquitin protein ligase activity

Organism: Rattus norvegicus
Source: Gene Ontology annotations
Aspect: biological process
Evidence codes: ISS sequence or structural similarity

Any process that activates or increases the frequency, rate or extent of ubiquitin protein ligase activity.

Genes annotated directly (2):
- Cdc20 (cell division cycle 20): involved in, ISS
- Ube2s (ubiquitin-conjugating enzyme E2S): involved in, ISS

Identifier: GO:1904668
Synonyms: positive regulation of protein ubiquitination activity; up regulation of protein ubiquitination activity; up regulation of ubiquitin ligase activity; up regulation of ubiquitin protein ligase activity; up-regulation of protein ubiquitination activity; up-regulation of ubiquitin ligase activity
Parent terms: is a positive regulation of ubiquitin-protein transferase activity; is a regulation of ubiquitin protein ligase activity
